Organism: Saccharomyces cerevisiae S288C
Source: Gene Ontology annotations
Aspect: molecular function
Evidence codes: IBA biological aspect of ancestor; IDA direct assay; IMP mutant phenotype; ISS sequence or structural similarity

Genes annotated directly (7):
- EMP46 (Emp46p): enables, IBA
- EMP47 (Emp47p): enables, IDA PMID:42412609; IMP PMID:42412609; IBA
- FLO1 (flocculin FLO1): enables, IMP PMID:9851992
- FLO10 (Flo10p): enables, ISS PMID:7502576
- FLO5 (flocculin FLO5): enables, IMP PMID:2665372
- FLO9 (flocculin FLO9): enables, ISS PMID:7502576
- UIP5 (Uip5p): enables, IBA

GO term: D-mannose binding
Binding to mannose, a monosaccharide hexose, stereoisomeric with glucose, that occurs naturally only in polymerized forms called mannans.
Identifier: GO:0005537
Parent terms: is a monosaccharide binding
